Term: ICD10:Q02
Species: Homo sapiens
Database: DISEASES (Jensen lab), knowledge channel; confidence from 1 to 5

Genes annotated directly: confidence 4, UniProtKB-KW (29):
ANKLE2 BUB1 CDK6 CENPE CEP135 CIT COPB2 CTU2 KIF14 LMNB1 LMNB2 MFSD2A NCAPD2 NCAPD3 NCAPH NUP37 PCDH12 PDCD6IP PHC1 PNKP PRUNE1 QARS1 RRP7A SASS6 TCF4
TRAPPC14 TUBGCP4 WDFY3 ZNF335

Genes annotated directly: confidence 5, MedlinePlus | confidence 4, UniProtKB-KW (8):
- STIL (STIL centriolar assembly protein)
- ASPM (assembly factor for spindle microtubules)
- KNL1 (kinetochore scaffold 1)
- CDK5RAP2 (CDK5 regulatory subunit associated protein 2)
- CPAP (centrosome assembly and centriole elongation protein)
- CEP152 (centrosomal protein 152)
- MCPH1 (microcephalin 1)
- WDR62 (WD repeat domain 62)
